Organism: Homo sapiens
Source: Probes & Drugs

Targets (4):
- TGR: biochemical pActivity 4.65
- TP53 (tumor protein p53): biochemical pActivity 8.0
- POLB (DNA polymerase beta): biochemical pActivity 4.05
- MAPT (microtubule associated protein tau): biochemical pActivity 4.8

Compound: PD228916
